Relations of Homo sapiens GRID2 in MSigDB transcription factor motif sets, through Pathway Commons

GRID2 has its expression controlled by AR; CRX; ESR1; ESRRA; FOXA1; FOXF2; FOXO4; GATA1; GATA2; GATA3; IRF1; LEF1; LMO2; MAZ; MIF; MYOD1; NF1; PAX2; PAX4; PITX2; SPI1; SREBF1; STAT4; STAT5A; STAT6.
GRID2 has its expression controlled by TAL1; TCF3; TCF4; VDR; ZEB1.